19174476-SuppTable1
Homo sapiens, Harmonizome dataset GeneSigDB Published Gene Signatures

Study: PMID:19174476
Link: http://genesigdb.org/genesigdb/signaturedetail.jsp?signatureId=19174476-SuppTable1
Set type: PubMedID
Association: gene-PubMedID associations by PubMedID of publication reporting gene signature
Measurement: association by data aggregation

Genes (89):
- ABCC2 (ATP binding cassette subfamily C member 2)
- AGPAT2 (1-acylglycerol-3-phosphate O-acyltransferase 2)
- ARIH2 (ariadne RBR E3 ubiquitin protein ligase 2)
- ARL6IP1 (ARL6 interacting reticulophagy regulator 1)
- ASB1 (ankyrin repeat and SOCS box containing 1)
- ATG12 (autophagy related 12)
- ATP2A3 (ATPase sarcoplasmic/endoplasmic reticulum Ca2+ transporting 3)
- ATP2C1 (ATPase secretory pathway Ca2+ transporting 1)
- AVL9 (AVL9 cell migration associated)
- BAD (BCL2 associated agonist of cell death)
- BRCA1 (BRCA1 DNA repair associated)
- BRD2 (bromodomain containing 2)
- BTG2 (BTG anti-proliferation factor 2)
- CAMKK2 (calcium/calmodulin dependent protein kinase kinase 2)
- CCDC69 (coiled-coil domain containing 69)
- CDK11A (cyclin dependent kinase 11A)
- CDKN1A (cyclin dependent kinase inhibitor 1A)
- CDR2 (cerebellar degeneration related protein 2)
- CLEC16A (C-type lectin domain containing 16A)
- CLTCL1 (clathrin heavy chain like 1)
- COL7A1 (collagen type VII alpha 1 chain)
- CREBZF (CREB/ATF bZIP transcription factor)
- CST7 (cystatin F)
- CYBRD1 (cytochrome b reductase 1)
- DCAF15 (DDB1 and CUL4 associated factor 15)
- DHFR (dihydrofolate reductase)
- EXOC7 (exocyst complex component 7)
- FAR2 (fatty acyl-CoA reductase 2)
- FBXO9 (F-box protein 9)
- FTH1 (ferritin heavy chain 1)
- GALK2 (galactokinase 2)
- GNMT (glycine N-methyltransferase)
- GPATCH1 (G-patch domain containing 1)
- HEXIM1 (HEXIM P-TEFb complex subunit 1)
- HNRNPD (heterogeneous nuclear ribonucleoprotein D)
- HOPX (HOP homeobox)
- HYAL2 (hyaluronidase 2)
- ITGB1BP1 (integrin subunit beta 1 binding protein 1)
- KBTBD11 (kelch repeat and BTB domain containing 11)
- KCTD13 (potassium channel tetramerization domain containing 13)
- KEL (Kell metallo-endopeptidase (Kell blood group))
- LIN7C (lin-7 cell polarity scaffold C)
- LRP5L (LDL receptor related protein 5 like (pseudogene))
- LUC7L (LUC7 like)
- MAPK1 (mitogen-activated protein kinase 1)
- MED22 (mediator complex subunit 22)
- MEMO1 (mediator of cell motility 1)
- MNDA (myeloid cell nuclear differentiation antigen)
- MREG (melanoregulin)
- MUS81 (MUS81 structure-specific endonuclease subunit)
- NME8 (NME/NM23 family member 8)
- NPEPL1 (aminopeptidase like 1)
- NPPA (natriuretic peptide A)
- NQO2 (N-ribosyldihydronicotinamide:quinone dehydrogenase 2)
- PAM16 (presequence translocase associated motor 16)
- PAQR6 (progestin and adipoQ receptor family member 6)
- PDCD11 (programmed cell death 11)
- PEX19 (peroxisomal biogenesis factor 19)
- PMM1 (phosphomannomutase 1)
- PNPLA2 (patatin like domain 2, triacylglycerol lipase)
- POLG (DNA polymerase gamma, catalytic subunit)
- PPIL2 (peptidylprolyl isomerase like 2)
- PPP1R11 (protein phosphatase 1 regulatory inhibitor subunit 11)
- PSIP1 (PC4 and SRSF1 interacting protein 1)
- PYGM (glycogen phosphorylase, muscle associated)
- RAB27A (RAB27A, member RAS oncogene family)
- RAPGEFL1 (Rap guanine nucleotide exchange factor like 1)
- RCOR3 (REST corepressor 3)
- RFK (riboflavin kinase)
- RHOT2 (ras homolog family member T2)
- SETD4 (SET domain containing 4)
- SLC67A2 (solute carrier family 67 member 2)
- SLFN12 (schlafen family member 12)
- SNRNP35 (small nuclear ribonucleoprotein U11/U12 subunit 35)
- SPSB3 (splA/ryanodine receptor domain and SOCS box containing 3)
- STOM (stomatin)
- SZRD1 (SUZ RNA binding domain containing 1)
- TBC1D5 (TBC1 domain family member 5)
- TOR1A (torsin family 1 member A)
- TSPAN2 (tetraspanin 2)
- TSPOAP1 (TSPO associated protein 1)
- TTLL3 (tubulin tyrosine ligase like 3)
- TUBGCP3 (tubulin gamma complex component 3)
- TUSC2 (tumor suppressor 2, mitochondrial calcium regulator)
- UPB1 (beta-ureidopropionase 1)
- XYLT2 (xylosyltransferase 2)
- YEATS4 (YEATS domain containing 4)
- ZNF148 (zinc finger protein 148)
- ZNF282 (zinc finger protein 282)
